Transcription factor: HB34 (AT3G28920)
Organism: Arabidopsis thaliana
Source: AGRIS AtRegNet (part 2 of 2)

DAP-seq targets, PMID 27203113, continued:
AT4G08094, AT4G08115, AT4G08132, AT4G08134, AT4G08135, AT4G08136, AT4G08145, AT4G08151, AT4G08230, AT4G08240, AT4G08263, AT4G08267, AT4G08280, AT4G08345, AT4G08347, AT4G08400, AT4G08510, AT4G08520, AT4G08530, AT4G08598, AT4G08599, AT4G08610, AT4G08650, AT4G08780, AT4G08790,
AT4G08867, AT4G08868, AT4G08872, AT4G08875, AT4G08876, AT4G08910, AT4G08945, AT4G08949, AT4G08956, AT4G09070, AT4G09425, AT4G09450, AT4G09620, AT4G09625, AT4G09670, AT4G09790, AT4G09810, AT4G09860, AT4G09875, AT4G09950, AT4G10030, AT4G10050, AT4G10060, AT4G10080, AT4G10170,
AT4G10190, AT4G10280, AT4G10290, AT4G10360, AT4G10390, AT4G10500, AT4G10507, AT4G10530, AT4G10620, AT4G10700, AT4G10800, AT4G10820, AT4G10870, AT4G10925, AT4G11030, AT4G11100, AT4G11170, AT4G11180, AT4G11310, AT4G11340, AT4G11410, AT4G11450, AT4G11770, AT4G11860, AT4G11900,
AT4G11910, AT4G12050, AT4G12060, AT4G12090, AT4G12140, AT4G12200, AT4G12410, AT4G12432, AT4G12520, AT4G12530, AT4G12617, AT4G12820, AT4G12915, AT4G12930, AT4G12990, AT4G13060, AT4G13200, AT4G13230, AT4G13360, AT4G13450, AT4G13455, AT4G13505, AT4G13580, AT4G13600, AT4G13620,
AT4G13710, AT4G13840, AT4G13990, AT4G14000, AT4G14020, AT4G14060, AT4G14103, AT4G14135, AT4G14290, AT4G14350, AT4G14470, AT4G14661, AT4G14746, AT4G14980, AT4G15040, AT4G15053, AT4G15056, AT4G15160, AT4G15242, AT4G15270, AT4G15390, AT4G15430, AT4G15450, AT4G15460, AT4G15563,
AT4G15590, AT4G15610, AT4G15730, AT4G15975, AT4G16024, AT4G16040, AT4G16070, AT4G16105, AT4G16140, AT4G16141, AT4G16146, AT4G16162, AT4G16195, AT4G16260, AT4G16444, AT4G16550, AT4G16560, AT4G16650, AT4G16745, AT4G16748, AT4G16765, AT4G17000, AT4G17070, AT4G17080, AT4G17140,
AT4G17240, AT4G17260, AT4G17440, AT4G17470, AT4G17483, AT4G17585, AT4G17612, AT4G17670, AT4G17690, AT4G17720, AT4G17765, AT4G17790, AT4G17800, AT4G17810, AT4G17900, AT4G17940, AT4G18000, AT4G18060, AT4G18282, AT4G18300, AT4G18335, AT4G18340, AT4G18570, AT4G18670, AT4G18930,
AT4G18940, AT4G18970, AT4G18975, AT4G19010, AT4G19160, AT4G19180, AT4G19220, AT4G19410, AT4G19430, AT4G19500, AT4G19510, AT4G19530, AT4G19645, AT4G19750, AT4G19800, AT4G19920, AT4G19925, AT4G19970, AT4G19980, AT4G20190, AT4G20220, AT4G20230, AT4G20310, AT4G21215, AT4G21366,
AT4G21437, AT4G21445, AT4G21500, AT4G21630, AT4G21705, AT4G21740, AT4G21895, AT4G21903, AT4G21910, AT4G21950, AT4G22020, AT4G22050, AT4G22110, AT4G22214, AT4G22320, AT4G22450, AT4G22460, AT4G22720, AT4G22730, AT4G22770, AT4G22800, AT4G22870, AT4G23000, AT4G23030, AT4G23080,
AT4G23205, AT4G23364, AT4G23432, AT4G23500, AT4G23540, AT4G23590, AT4G23720, AT4G23730, AT4G23780, AT4G23820, AT4G24050, AT4G24060, AT4G24170, AT4G24200, AT4G24290, AT4G24340, AT4G25020, AT4G25160, AT4G25320, AT4G25410, AT4G25433, AT4G26060, AT4G26130, AT4G26180, AT4G26210,
AT4G26255, AT4G26340, AT4G26375, AT4G26470, AT4G26630, AT4G26880, AT4G26940, AT4G27250, AT4G27597, AT4G27652, AT4G27657, AT4G27660, AT4G27840, AT4G27930, AT4G28005, AT4G28290, AT4G28410, AT4G28670, AT4G28703, AT4G28770, AT4G28780, AT4G28840, AT4G28930, AT4G29090, AT4G29240,
AT4G29250, AT4G29310, AT4G29580, AT4G29600, AT4G29650, AT4G29680, AT4G29750, AT4G29930, AT4G30030, AT4G30060, AT4G30090, AT4G30170, AT4G30350, AT4G30400, AT4G30450, AT4G30470, AT4G30540, AT4G30880, AT4G30910, AT4G30990, AT4G31030, AT4G31320, AT4G31340, AT4G31410, AT4G31470,
AT4G31805, AT4G31875, AT4G32020, AT4G32285, AT4G32295, AT4G32330, AT4G32342, AT4G32370, AT4G32390, AT4G32480, AT4G32610, AT4G32750, AT4G32950, AT4G32960, AT4G33040, AT4G33080, AT4G33120, AT4G33170, AT4G33420, AT4G33620, AT4G33800, AT4G34220, AT4G34320, AT4G34560, AT4G34588,
AT4G34600, AT4G34690, AT4G34760, AT4G34800, AT4G34975, AT4G35080, AT4G35240, AT4G35270, AT4G35400, AT4G35410, AT4G35850, AT4G35870, AT4G35910, AT4G35985, AT4G36170, AT4G36180, AT4G36230, AT4G36370, AT4G36550, AT4G36700, AT4G36750, AT4G36770, AT4G36790, AT4G36820, AT4G36850,
AT4G36945, AT4G36970, AT4G37080, AT4G37235, AT4G37380, AT4G37409, AT4G37700, AT4G37950, AT4G38052, AT4G38080, AT4G38200, AT4G38900, AT4G39040, AT4G39345, AT4G39420, AT4G39700, AT4G39720, AT4G39795, AT4G39840, AT4G39900, AT4G39955, AT5G01200, AT5G01365, AT5G01380, AT5G01710,
AT5G01712, AT5G01800, AT5G01881, AT5G02025, AT5G02070, AT5G02160, AT5G02230, AT5G02240, AT5G02420, AT5G02480, AT5G02540, AT5G02550, AT5G02640, AT5G02830, AT5G02890, AT5G03110, AT5G03120, AT5G03140, AT5G03220, AT5G03380, AT5G03400, AT5G03510, AT5G03580, AT5G03620, AT5G03880,
AT5G03930, AT5G04020, AT5G04030, AT5G04090, AT5G04160, AT5G04270, AT5G04310, AT5G04347, AT5G04440, AT5G04460, AT5G04730, AT5G05025, AT5G05050, AT5G05120, AT5G05140, AT5G05250, AT5G05350, AT5G05450, AT5G05600, AT5G05640, AT5G05750, AT5G05820, AT5G05840, AT5G06050, AT5G06180,
AT5G06270, AT5G06278, AT5G06480, AT5G06490, AT5G06540, AT5G06570, AT5G06670, AT5G06685, AT5G06700, AT5G06970, AT5G07030, AT5G07152, AT5G07230, AT5G07310, AT5G07360, AT5G07475, AT5G07650, AT5G07685, AT5G07710, AT5G07770, AT5G07800, AT5G08075, AT5G08391, AT5G08440, AT5G08505,
AT5G08520, AT5G09445, AT5G09490, AT5G09850, AT5G09890, AT5G09960, AT5G10020, AT5G10110, AT5G10190, AT5G10235, AT5G10340, AT5G10420, AT5G10580, AT5G10770, AT5G10890, AT5G10946, AT5G10990, AT5G11000, AT5G11090, AT5G11220, AT5G11412, AT5G11460, AT5G11940, AT5G11970, AT5G12050,
AT5G12070, AT5G12270, AT5G12323, AT5G12350, AT5G12850, AT5G12900, AT5G12950, AT5G13140, AT5G13250, AT5G13310, AT5G13340, AT5G13590, AT5G13660, AT5G13720, AT5G13825, AT5G13917, AT5G14230, AT5G14330, AT5G14480, AT5G14700, AT5G14790, AT5G14840, AT5G14880, AT5G14980, AT5G15120,
AT5G15140, AT5G15175, AT5G15265, AT5G15320, AT5G15510, AT5G15570, AT5G15740, AT5G15995, AT5G16070, AT5G16120, AT5G16160, AT5G16170, AT5G16300, AT5G16340, AT5G16680, AT5G16740, AT5G17010, AT5G17080, AT5G17340, AT5G17440, AT5G17720, AT5G17725, AT5G17830, AT5G17847, AT5G18085,
AT5G18130, AT5G18260, AT5G18310, AT5G18450, AT5G18460, AT5G18540, AT5G18550, AT5G18600, AT5G18610, AT5G18940, AT5G19050, AT5G19090, AT5G19110, AT5G19210, AT5G19240, AT5G19485, AT5G19590, AT5G19880, AT5G19890, AT5G20050, AT5G20100, AT5G20370, AT5G20430, AT5G20550, AT5G20770,
AT5G20840, AT5G21105, AT5G21110, AT5G21280, AT5G21535, AT5G22020, AT5G22044, AT5G22090, AT5G22160, AT5G22400, AT5G22490, AT5G22550, AT5G22560, AT5G22600, AT5G22860, AT5G23100, AT5G23110, AT5G23155, AT5G23212, AT5G23400, AT5G23460, AT5G23535, AT5G23665, AT5G23870, AT5G23890,
AT5G23920, AT5G23930, AT5G23970, AT5G24010, AT5G24050, AT5G24130, AT5G24155, AT5G24210, AT5G24220, AT5G24230, AT5G24240, AT5G24320, AT5G24430, AT5G24480, AT5G24510, AT5G24580, AT5G24610, AT5G24650, AT5G24680, AT5G24879, AT5G24890, AT5G25030, AT5G25100, AT5G25210, AT5G25240,
AT5G25280, AT5G25310, AT5G25360, AT5G25400, AT5G25430, AT5G25490, AT5G25500, AT5G25570, AT5G25625, AT5G25754, AT5G25770, AT5G25920, AT5G25950, AT5G25960, AT5G25990, AT5G26020, AT5G26114, AT5G26146, AT5G26150, AT5G26233, AT5G26286, AT5G26290, AT5G26345, AT5G26350, AT5G26360,
AT5G26590, AT5G26630, AT5G26640, AT5G26670, AT5G26692, AT5G26700, AT5G26731, AT5G26740, AT5G26749, AT5G26810, AT5G26830, AT5G26840, AT5G26960, AT5G27160, AT5G27220, AT5G27345, AT5G27430, AT5G27500, AT5G27505, AT5G27606, AT5G27889, AT5G27895, AT5G27900, AT5G27920, AT5G27930,
AT5G28000, AT5G28056, AT5G28060, AT5G28070, AT5G28141, AT5G28143, AT5G28170, AT5G28190, AT5G28200, AT5G28220, AT5G28235, AT5G28250, AT5G28253, AT5G28288, AT5G28300, AT5G28450, AT5G28465, AT5G28470, AT5G28487, AT5G28491, AT5G28515, AT5G28535, AT5G28550, AT5G28570, AT5G28580,
AT5G28600, AT5G28605, AT5G28642, AT5G28655, AT5G28660, AT5G28671, AT5G28675, AT5G28710, AT5G28712, AT5G28720, AT5G28765, AT5G28790, AT5G28800, AT5G28820, AT5G28824, AT5G28830, AT5G28892, AT5G28894, AT5G28927, AT5G28935, AT5G28960, AT5G29028, AT5G29040, AT5G29380, AT5G29629,
AT5G30380, AT5G30390, AT5G30584, AT5G31804, AT5G31838, AT5G32610, AT5G32613, AT5G32619, AT5G32621, AT5G32628, AT5G32630, AT5G32690, AT5G32825, AT5G32875, AT5G32925, AT5G33175, AT5G33270, AT5G33280, AT5G33285, AT5G33300, AT5G33315, AT5G33370, AT5G33390, AT5G33393, AT5G33395,
AT5G33398, AT5G33420, AT5G33428, AT5G34431, AT5G34795, AT5G34840, AT5G34852, AT5G34868, AT5G35111, AT5G35116, AT5G35170, AT5G35207, AT5G35332, AT5G35339, AT5G35341, AT5G35348, AT5G35413, AT5G35420, AT5G35425, AT5G35460, AT5G35470, AT5G35480, AT5G35510, AT5G35560, AT5G35575,
AT5G35605, AT5G35608, AT5G35610, AT5G35688, AT5G35698, AT5G35720, AT5G35730, AT5G35732, AT5G35735, AT5G35738, AT5G35775, AT5G35780, AT5G35798, AT5G35805, AT5G35860, AT5G35890, AT5G35918, AT5G35950, AT5G35960, AT5G36080, AT5G36090, AT5G36130, AT5G36240, AT5G36296, AT5G36657,
AT5G36937, AT5G36980, AT5G36990, AT5G37017, AT5G37125, AT5G37140, AT5G37145, AT5G37150, AT5G37330, AT5G37442, AT5G37470, AT5G37475, AT5G37550, AT5G37590, AT5G37650, AT5G37690, AT5G37740, AT5G37790, AT5G37795, AT5G37875, AT5G37880, AT5G37920, AT5G37940, AT5G38000, AT5G38005,
AT5G38010, AT5G38020, AT5G38130, AT5G38160, AT5G38170, AT5G38212, AT5G38230, AT5G38285, AT5G38300, AT5G38350, AT5G38378, AT5G38396, AT5G38440, AT5G38490, AT5G38500, AT5G38720, AT5G38760, AT5G38790, AT5G38840, AT5G38910, AT5G38960, AT5G38975, AT5G39000, AT5G39200, AT5G39220,
AT5G39240, AT5G39365, AT5G39430, AT5G39493, AT5G39581, AT5G39640, AT5G39850, AT5G39865, AT5G39880, AT5G39960, AT5G40000, AT5G40020, AT5G40110, AT5G40150, AT5G40270, AT5G40460, AT5G40590, AT5G40605, AT5G40620, AT5G40630, AT5G40690, AT5G40800, AT5G40810, AT5G40830, AT5G40900,
AT5G41140, AT5G41310, AT5G41350, AT5G41380, AT5G41401, AT5G41450, AT5G41460, AT5G41490, AT5G41614, AT5G41720, AT5G41750, AT5G41765, AT5G41770, AT5G41890, AT5G41960, AT5G42010, AT5G42146, AT5G42190, AT5G42223, AT5G42232, AT5G42320, AT5G42330, AT5G42350, AT5G42410, AT5G42420,
AT5G42504, AT5G42530, AT5G42570, AT5G42591, AT5G42640, AT5G42680, AT5G42690, AT5G42720, AT5G42770, AT5G42895, AT5G42930, AT5G43035, AT5G43105, AT5G43150, AT5G43190, AT5G43260, AT5G43405, AT5G43410, AT5G43415, AT5G43420, AT5G43550, AT5G43745, AT5G43830, AT5G43870, AT5G44050,
AT5G44150, AT5G44220, AT5G44250, AT5G44360, AT5G44375, AT5G44380, AT5G44390, AT5G44562, AT5G44565, AT5G44660, AT5G44680, AT5G44770, AT5G44860, AT5G44940, AT5G45095, AT5G45120, AT5G45210, AT5G45276, AT5G45280, AT5G45350, AT5G45360, AT5G45500, AT5G45510, AT5G45560, AT5G45640,
AT5G45650, AT5G45660, AT5G45780, AT5G45790, AT5G45840, AT5G45905, AT5G46000, AT5G46190, AT5G46200, AT5G46220, AT5G46300, AT5G46560, AT5G46580, AT5G46610, AT5G46710, AT5G46720, AT5G46730, AT5G46870, AT5G46890, AT5G46900, AT5G46910, AT5G47020, AT5G47060, AT5G47070, AT5G47130,
AT5G47150, AT5G47160, AT5G47420, AT5G47490, AT5G47510, AT5G47900, AT5G47980, AT5G48020, AT5G48110, AT5G48140, AT5G48270, AT5G48460, AT5G48500, AT5G48560, AT5G48570, AT5G48655, AT5G48660, AT5G48740, AT5G48800, AT5G48900, AT5G49210, AT5G49215, AT5G49250, AT5G49280, AT5G49301,
AT5G49334, AT5G49465, AT5G49525, AT5G49600, AT5G49610, AT5G49665, AT5G49680, AT5G49870, AT5G50090, AT5G50115, AT5G50130, AT5G50140, AT5G50170, AT5G50345, AT5G50370, AT5G50460, AT5G50805, AT5G50830, AT5G50860, AT5G50890, AT5G50915, AT5G51130, AT5G51250, AT5G51380, AT5G51490,
AT5G51560, AT5G51590, AT5G51670, AT5G51730, AT5G51740, AT5G51790, AT5G51812, AT5G52020, AT5G52050, AT5G52067, AT5G52150, AT5G52270, AT5G52280, AT5G52410, AT5G52680, AT5G52740, AT5G52760, AT5G52770, AT5G52840, AT5G52882, AT5G52990, AT5G53090, AT5G53100, AT5G53140, AT5G53144,
AT5G53205, AT5G53220, AT5G53230, AT5G53420, AT5G53490, AT5G53500, AT5G53570, AT5G53610, AT5G53620, AT5G53635, AT5G53775, AT5G53800, AT5G53815, AT5G53880, AT5G53900, AT5G54145, AT5G54150, AT5G54165, AT5G54200, AT5G54360, AT5G54370, AT5G54400, AT5G54530, AT5G54540, AT5G54620,
AT5G54630, AT5G54661, AT5G54720, AT5G54930, AT5G55040, AT5G55100, AT5G55350, AT5G55430, AT5G55508, AT5G55580, AT5G55780, AT5G55860, AT5G56020, AT5G56160, AT5G56240, AT5G56260, AT5G56325, AT5G56390, AT5G56850, AT5G56890, AT5G56960, AT5G56975, AT5G56990, AT5G57010, AT5G57035,
AT5G57060, AT5G57070, AT5G57123, AT5G57126, AT5G57130, AT5G57150, AT5G57181, AT5G57340, AT5G57400, AT5G57510, AT5G57610, AT5G57625, AT5G57655, AT5G57670, AT5G57700, AT5G57710, AT5G57720, AT5G57770, AT5G57785, AT5G57830, AT5G57910, AT5G58000, AT5G58400, AT5G58520, AT5G58530,
AT5G58660, AT5G58900, AT5G59000, AT5G59055, AT5G59230, AT5G59350, AT5G59410, AT5G59480, AT5G59490, AT5G59530, AT5G59732, AT5G59770, AT5G59790, AT5G59930, AT5G59990, AT5G60050, AT5G60150, AT5G60190, AT5G60250, AT5G60390, AT5G60520, AT5G60548, AT5G60700, AT5G60710, AT5G60720,
AT5G60750, AT5G60760, AT5G60800, AT5G60840, AT5G60945, AT5G60964, AT5G60978, AT5G61100, AT5G61190, AT5G61280, AT5G61290, AT5G61345, AT5G61400, AT5G61670, AT5G61750, AT5G61990, AT5G61997, AT5G62110, AT5G62260, AT5G62280, AT5G62290, AT5G62360, AT5G62370, AT5G62460, AT5G62510,
AT5G62620, AT5G62720, AT5G62730, AT5G62750, AT5G62900, AT5G63087, AT5G63270, AT5G63350, AT5G63640, AT5G63690, AT5G63710, AT5G63940, AT5G63990, AT5G64130, AT5G64460, AT5G64480, AT5G64501, AT5G64735, AT5G64816, AT5G65120, AT5G65166, AT5G65207, AT5G65240, AT5G65305, AT5G65340,
AT5G65470, AT5G65609, AT5G65650, AT5G65820, AT5G65925, AT5G66260, AT5G66340, AT5G66370, AT5G66440, AT5G66650, AT5G66770, AT5G66790, AT5G66817, AT5G66910, AT5G66950, AT5G67020, AT5G67340, AT5G67350, AT5G67390, AT5G67411, AT5G67430, AT5G67455, AT5G67460, AT5G67540, ATA1,
ATAF2, ATATH8, ATB BETA, ATBETAFRUCT4, ATCRT1, ATCSA-1, ATCSLA15, ATCSLB05, ATCTH, ATG18B, ATG8F, ATG8G, ATGA2OX3, AtHB23, AtIPCS2, ATK3, ATK4, ATL15, ATL4, AtLEA4-1, ATMAP65-6, ATMDAR2, ATMS1, ATN1, ATPI4K ALPHA,
ATPK7, ATR2, AtRZ-1c, ATS, ATS1, ATS2, AtS40-3, AtSec20, ATSERAT3;1, ATXR6, AUF1, AUF2, AUG2, AUG3, AUX1, AVA-P2, AVA-P4, AVP1, AXR3, AXS1, AZG2, BAC2, BAG1, BARS1, BAS1,
BAT1, BAT5, BBM, BBX15, BBX27, BBX28, BBX29, BBX31, BCAT3, BEE1, BEN1, BETA-TIP, BETA-VPE, BFN1, BFT, BG3, BGAL12, BGAL14, BGAL2, BGAL3, BGAL4, BGAL5, BGAL8, BGLU16, BGLU18,
BGLU21, BGLU28, BGLU29, BGLU32, BGLU43, BGLU44, BGLU45, BGLU6, bHLH071, bHLH093, BHLH32, bHLH38, bHLH39, BIO1, BIP2, BIP3, BLH1, BLH2, BLH4, BLH5, BLH6, BLH7, BME3, BNQ2, BNQ3,
BON2, BON3, BOP1, BOP2, BOR1, BPM2, BR6OX2, BRCC36A, BRG1, BRG2, BRI1, BRL2, BRL3, BRS1, BRU6, BSK11, BST1, BSU1, BT2, BTS, BXL2, bZIP2, bZIP23, BZIP25, BZIP34,
bZIP4, bZIP44, bZIP48, bZIP5, bZIP58, bZIP6, BZIP60, bZIP7, bZIP70, bZIP75, CA1, CAD6, CAK4, CAM1, CAM3, CAM4, CAM5, CAM8, Cand3, Cand7, CAP1, CAT2, CAT3, CAT6, CAX1,
CBF1, CBL2, CBL8, CBL9, CBP60G, CBSX5, CCB3, CCoAOMT1, CCR1, CCR3, CCR4, CDG1, CDKB1;2, CDS5, CEL5, CER1, CER4, CERK1, CESA10, CESA2, CESA5, CEV1, CGLD27, CHAL, CHR34,
CHR4, CHX16, CHX17, CHX2, CHX26, CHX3, CHX9, CIB1, CID11, CID6, CID7, CINV2, CIP1, CIP4.1, CIPK1, CIPK12, CIPK23, CIPK25, CIPK4, CIPK5, CIPK7, CIPK9, CKI1, ckl12, CKS,
CKX2, CKX3, CLA1, CLE10, CLE14, CLE17, CLE21, CLE40, CLE41, CLE6, CLPP4, CLPS3, CLV1, CLV3, CM3, CML23, CML38, CMT3, CNBT1, CNGC18, CNGC4, CNX1, COL4, COL5, CP1,
CPA, CPFTSY, CPK15, CPK25, CPK29, CPK30, CPK6, CPK7, CPL2, CPN10, CPR1, CPT, CPUORF47, CR88, CRC, CRF10, CRF11, CRF2, CRF3, CRF5, CRK, CRK13, CRK25, CRK3, CRK42,
CRR3, CRS1, CRU3, CSDP1, CSLA02, CSLA14, CSLB02, CSLC04, CSLC5, CSLC6, CSLD2, CSLD4, CSLG1, CSLG2, CSY3, CSY5, CTC1, CTR1, CuAO1, CUC2, CVL1, CVP2, CXE16, CXE18, CYC3B,
CYCA1;1, CYCA2;1, CYCA3;4, CYCB2;1, CYCD1;1, CYCD3;2, CYCD3;3, CYCD7;1, CYCP3;2, CYCP4;2, CYCT1;1, CYP5, CYP51G1, CYP702A1, CYP702A3, CYP702A5, CYP702A6, CYP702A7P, CYP705A12, CYP705A13, CYP705A24, CYP706A1, CYP706A4, CYP707A1, CYP707A3,
CYP707A4, CYP708A2, CYP710A1, CYP710A3, CYP714A1, CYP715A1, CYP718, CYP71A12, CYP71A16, CYP71A20, CYP71A25, CYP71B14, CYP71B2, CYP71B20, CYP71B22, CYP71B29, CYP71B7, CYP724A1, CYP72A14, CYP76C1, CYP76C3, CYP76C5, CYP76C7, CYP78A6, CYP79A2,
CYP79B3, CYP79C2, CYP79F1, CYP81D11, CYP81D8, CYP81F4, CYP82C3, CYP82F1, CYP84A4, CYP86A2, CYP86C1, CYP87A2, CYP90D1, CYP94D1, CYP96A1, CYP97A3, CYSC1, DA1, DAD2, DAG1, DAG2, DAR2, DAW1, DAZ2, DCF,
DCI1, DCP1, DCP2, DCP5-L, DD18, DDF1, DEAR3, DEG14, DEK1, DEL2, DEL3, DER1, DFL1, DGK5, DGK7, DI21, DIN2, DIP2, DLAH, DML1, DML3, DMR6, DND1, DNF, dNK,
DOF2, DOF2.4, DOF4.3, DOF4.5, DOF4.7, DOF6, DOG1, DPA4, DPB2, DPMS2, DRB2, DREB26, DRM2, DRNL, DRP3A, DRP4C, DTA2, DUF6, DVL21, E1 ALPHA, E12A11, EBF1, EBS, EC1.1, EC1.3,
EC1.4, EC1.5, ECS1, ECT9, EDA12, EDA16, EDA18, EDA31, EDA35, EDA39, EDA40, EDA5, EDE1, EDR2, EDS1, EDS16, EER5, EFS, EGL3, EGY1, ELF5A-1, ELP, ELP6, EMB1025, EMB1030,
emb1211, emb1273, emb1441, EMB1467, emb1579, EMB2279, EMB2296, EMB2656, emb2739, EMB2745, EMB2799, EMB2820, EMB3127, EMB976, EMF1, EML1, EMS1, ENODL1, ENODL18, ENP, ENT4, ENT7, EOL1, EPC1, EPF2,
ERD14, ERD2, ERD2B, ERD5, ERF-1, ERF1, ERF11, ERF13, ERF14, ERF15, ERF2, ERF38, ERF6, ERF7, ERF71, ERL2, Erv1, ESE3, ESK1, ESL1, ESR1, ETC1, ETO1, ETR1, ETR2,
EXL2, EXL3, EXL4, EXLB1, EXO70A1, EXO70D1, EXO70E1, EXO70E2, EXO70G1, EXO70H1, EXO70H8, EXP3, EXPA15, EXPA4, EXPA9, EXPB2, EXT13, EXT3, EXT4, F3H, F8H, FAB1C, FAD3, FAD6, FAF1,
FAF2, FAF4, FAH1, FAR1, FAR4, FAR7, FAR8, FaTA, FBA8, FBH2, FBL17, FBS1, FBS3, FBS4, FD3, FdC1, FdC2, FER4, FH4, Fh5, FH6, FHY1, FIP37, FKBP12, FKBP15-1,
FKGP, FLA1, FLA13, FLA2, FLA7, FLC, FLS3, FMA, FMO, FMO GS-OX1, FMO GS-OX2, FMO GS-OX4, FMO1, FPA, FQR1, FRA1, FRO2, FRO3, FRUCT5, FSD2, FT, FTIP1, FTM1, FTRA2, ftsh7,
FUT10, FUT9, FYPP3, G18F, GA1, GA20OX3, GA2OX4, GA2OX7, GA2OX8, GA3OX2, GAD2, GAE3, GAE5, GAE6, GAI, GALS3, GASA5, GASA6, GATA12, GATA19, GATA2, GATA29, GATA4, GATA9, GATL10,
GATL3, GATL5, GATL7, GAUT12, GAUT14, GAUT15, GAUT6, GB2, GBF6, GBSS1, GCP4, GCR1, GDH1, GDU2, GDU3, GER3, GGPS2, GH3.17, GH9A4, GH9B13, GH9B15, GH9B18, GH9B6, GH9C2, GH9C3,
GHS1, GIK, GILT, GL2, GL3, GlcNAc1pUT1, GLL22, GLN1;4, GLP5, GLP9, GLR2, GLR2.7, GLR2.9, GLT1, GLTP2, GLTP3, GLYI4, GMI1, GolS2, GolS4, GolS6, GONST4, GOS12, GP ALPHA 1, GPAT1,
GPAT3, GPAT4, GPT1, GRF11, GRF2, GRF3, GRF4, GRF5, GRF6, GRH1, GRIK2, GRL, GRP17, GRP5, GRXS13, GSH2, GSL09, GSL12, GSO1, GSR 1, GSTF10, GSTU20, GSTU21, GSTU3, GSTU6,
GSTU8, GT18, GT2, GTE7, GTL1, GUS1, GUS2, GYRB3, HA1, HA11, HA2, HA5, HAI1, HAI3, HAK5, HAM2, HAT1, HAT14, HAT22, HAT3, HAT9, HB-12, HB-7, HB1, HB16,
HB17, HB2, HB21, HB22, HB23, HB24, HB32, HB33, HB34, HB5, HB51, HB53, HB6, HCA2, HCF101, HCF153, HCF243, HDG1, HDG10, HDG3, HDG8, HDG9, HDK, HEMG2, HERK2,
HGL1, HIPP20, HIPP25, HIR1, HK5, HKL3, HKT1, HL, HMA3, HMA5, HMG1, HMGA, HO4, HOL1, HOL2, Hop1, HOS3-1, HP6, HPT1, HR1, HRD, HRS1, HSFA6B, HSFA7A, HSFC1,
HSI2, HSP81-2, Hsp81.4, HTA13, HTA6, HTA7, HTB11, HVA22J, HXK1, HXK3, HYL1, IAA10, IAA12, IAA15, IAA18, IAA20, IAA30, IAA9, IAMT1, IBR5, ICDH, ICE1, ICK3, ICK6, ICL,
ICS2, IDD11, IDD16, IDD4, IDD5, IDL1, IDL2, IDL3, IDL5, IGMT2, IIL1, ILL6, ILR1, IMPA-5, IMS2, INP1, INT1, INT2, INT4, INVH, IP5PII, IPP1, IPS1, IPT1, IPT5,
IPT7, IQD1, IQD13, IQD16, IQD19, iqd2, IQD22, IQD26, IQD27, IQD29, IQD31, IRE1A, IRX12, IRX14-L, ISU1, J11, JAG, JAL33, JAR1, JAZ1, JAZ3, JAZ8, JKD, JLO, JMJ18,
JR1, JRG21, KAN2, KAT1, KAT2, KCS10, KCS16, KCS2, KCS20, KCS8, KDR, Kin3, KING1, KLCR2, KNAT1, KNAT3, KNAT4, KOM, KP1, KRP2, KRP6, KT1, KTI1, KUP10, KUP9,
LAC10, LAC16, LAC17, LAC3, LAC5, LAC7, LACS1, LACS2, LACS3, LACS4, LARP1a, LARP1c, LAS, LAS1, LATE, LAZ5, LBD10, LBD13, LBD14, LBD16, LBD18, LBD25, LBD29, LBD31, LBD32,
LBD33, LBD37, LBD38, LBD40, LBD41, LBD5, LBD8, LCBK1, LCL1, LCR, LCR12, LCR13, LCR16, LCR18, LCR19, LCR20, LCR26, LCR28, LCR29, LCR31, LCR37, LCR38, LCR4, LCR47, LCR5,
LCR50, LCR67, LCR69, LCR71, LCR72, LCR8, LCV1, LEA3, LEC2, LECRKA4.2, LEW3, LHCB2.1, LHCB3, LHCB4.1, LHT1, LHT7, LIF2, LIG6, LINC1, LLG3, LNG1, LNG2, LOG1, LOG2, LOX1,
LOX2, LOX3, LOX4, LP1, LPLAT2, LPPepsilon1, LPPepsilon2, LPR1, LPR2, LRL1, LRL2, LRP1, LSH3, LSH5, LSH9, LSMT-L, LSU1, LSU3, LTI78, LTL1, LTP4, LTPG2, LUG, LUL1, LUL4,
LUP5, LURE1.2, LYK4, LysoPL2, M17, MAC3B, MAF4, MAG2, MAKR1, MAKR3, MAKR4, MAKR6, MAM1, maMYB, MAN1, MAN7, MAP18, MAP1D, MAP70-1, MAP70-2, MAP70-3, MAP70-5, MAPKKK15, MAPKKK16, MAPKKK17,
MAPKKK19, MBD6, MBD7, MBD9, MBP1, MC3, MC4, MCT2, MDAR4, MDHAR, MDO1, MDP40, MEB2, MED32, MEE12, MEE15, MEE23, MEE27, MEE38, MEE55, MEE59, MEE62, MEF29, MEMB12, MES1,
MES10, MES5, MET1, MGDC, MGH3, MGP, MGP2, MIOX5, MIPS3, MIR156a, MIR156c, MIR158b, MIR165b, MIR166f, MIR167a, MIR167c, MIR167d, MIR168a, MIR169a, MIR169f, MIR169g, MIR172b, MIR172e, MIR319b, MIR390a,
MIR393b, MIR394a, MIR395c, MIR395d, MIR396a, MIR397a, MIR399a, MIR405a, MIR405d, MIR406, MIR426, MIR775, MIR824, MIR825, MIR829, MIR834, MIR842, MIR858a, MIR869, MIS12, MIZ1, MKP1, ML4, MLO1, MLO12,
MLO14, MLO15, MLO2, MLO3, MLO7, MLP329, MLP423, MMZ3, MOT1, MP, MPI7, MPK19, MPK2, MPK20, MPK3, MRH6, MRN1, MS1, MS2, MSI3, MSL6, MSR2, MT1A, mtACP3, MTHFR2,
mtHsc70-1, mtLPD1, mtLPD2, MTN1, MTO3, MTSSB, MUB6, MUM4, MUR4, MYB105, MYB107, MYB108, MYB110, MYB112, MYB113, MYB117, MYB119, MYB15, MYB2, MYB20, MYB21, MYB23, MYB26, MYB27, MYB28,
MYB29, MYB3, MYB30, MYB305, MYB31, MYB33, MYB34, MYB36, MYB37, MYB40, MYB42, MYB43, MYB45, MYB5, MYB53, MYB56, MYB57, MYB59, MYB6, MYB64, MYB68, MYB69, MYB7, MYB70, MYB72,
MYB73, MYB74, MYB76, MYB77, MYB78, MYB85, MYB86, MYB89, MYB90, MYB95, MYB96, MYB98, MYB99, MYBC1, MYBR1, MYC2, MYC4, NAC001, NAC007, NAC012, NAC014, NAC041, NAC042, NAC044, NAC046,
NAC047, NAC064, NAC066, NAC073, NAC074, NAC075, NAC076, NAC080, NAC083, NAC085, NAC1, NAC101, NAC2, NAC3, NADK1, NADP-ME3, NAI1, NAKR2, NAM, NANA, NAP12, NAP1;3, NAPRT1, NCED2, NCED4,
NdhS, NDL2, NDPK2, NDPK3, NEK2, NEK6, NET1A, NET1B, NET1C, NET4A, NF-YA2, NF-YA3, NF-YA8, NF-YB5, NF-YB8, NF-YC10, NF-YC6, NFD2, NFU3, NGA1, NGA2, NGA3, NHD1, NHL12, NHX2,
NHX3, NHX5, NIA1, NIA2, NIC3, NIG, NIK1, NIK2, NIMIN1, NIP2, NIP3;1, NIP5;1, NLM1, NLP7, NOGC1, NOI, NP2, nPAP, NPC1, NPC3, NPG1, NPR3, NRP1, NRP2, NRPD1A,
NRPE3B, NRT1.5, NRT1.6, NRT1.8, NRT2.2, NRT2.4, NRT2:1, NSH5, NSP3, NST1, NTMC2T5.2, NTT, NUB, NUDT10, NUDT17, NUDT8, NUDX25, OASC, OBF5, OBP2, OBP4, OCT4, OEP16-1, OFP1, OFP10,
OFP11, OFP12, OFP13, OFP16, OFP7, OFP9, OPT4, ORA59, ORC6, ORP1B, ORP1D, ORP2A, ORP4A, OTP51, OTP82, OXS2, OZF2, p24delta5, PAB3, PAD3, PAE1, PAH2, PAL1, PAL2, PAO4,
PAO5, PAP1, PAP26, PAP29, PAP3, PAP5, PAP8, PAP9, PAR1, PAR2, PARP1, PAT1, PATL1, PBP1, PBS2, PCAP1, PCFS4, PCK2, PDCB4, PDE135, PDE331, PDE338, PDF1.5, PDF2, PDIL1-3,
PDIL1-4, PDIL1-5, PDLP2, PDLP6, PDLP7, PDV1, PEL3, PEN3, PEP, PEP7, PERK4, PERK8, PFA-DSP2, PFA-DSP4, PFT1, PG1, PGA4, PGGT-I, PGL1, PGL4, PGN, PGRL1B, PGSIP7, PHO1, PHOS34,
PHR1, PHT1;2, PHT1;5, PHV, PHYC, PI4K GAMMA 7, PID, PIF3, PIL1, PIL2, PIL5, PIMT2, PIP1;4, PIP1B, PIP2A, PIP2B, PIP3, PIP5K2, PIRL4, PIRL6, PK1B, PKp3, PKS1, PKT4, PLAT1,
PLAT2, PLDGAMMA1, PLDGAMMA2, PLE, PLL1, PLL2, PLL3, PLP9, PLT1, PLT2, PMAT1, PMAT2, PME1, PME2, PME61, PMEPCRA, PMT5, PnsB3, PnsB5, PnsL1, PnsL2, POLA3, POLD4, PP2-A13, PP2-A15,
PP2-A4, PP2-A8, PP2-B14, PP2-B5, PP2A, PP2CA, PP2CG1, PPa5, PPC1, PPCK1, PPD6, PPDK, PPI2, PPOX, PPR596, PRA7, PRAF1, PRB1, PRE5, PRF5, PRHA, PRK4, PROPEP3, PROPEP4, PRSL1,
PRX52, PS1, PS2, PSAD-1, PSAH-1, PSAK, PSB28, PSBQ-2, PSBY, PSD, PSF2, PSK6, PSKR1, PSY, PSY1R, PTAC12, PTM, PTR5, PUB12, PUB17, PUB22, PUB26, PUB29, PUB45, PUB8,
PUB9, PUCHI, PUM11, PUM12, PUM15, PUM4, PUM6, PUP11, PUX3, PUX4, PYD1, PYD4, PYK10, PYL6, PYR1, QKY, QRT2, QRT3, QS, QUL1, QWRF2, QWRF8, RAB8C, RABA2b, RABA5b,
RABA5E, RABG1, RABG3d, RABH1d, RAD23D, RALFL10, RALFL13, RALFL14, RALFL20, RALFL24, RALFL4, RAP2.10, RAP2.4, RAP2.6, RAP2.7, RAPTOR1, RbcX1, RBE, RBL4, RBOH F, RBOHA, RBP45A, RBP47A, RBP47C, RCAR1,
RCF3, RCI2B, RD21B, RECQL2, RER1B, REV, RGA1, RGE1, RGF7, RGP2, RGXT1, RHA2A, RHA2B, RHA3B, RHB1A, RHD1, RHD6, RHS12, RHS13, RHS14, RIC10, RIC5, RIE1, RIK, RIN4,
RING, RING1A, RIPK, RKD2, RKD3, RKD4, RKL1, RL6, RLK, RLK4, RLP15, RLP4, RLP44, RLP46, RLP6, RMA1, RNR2A, RNR2B, RNS1, ROC2, ROC7, ROD1, ROP10, ROP9, ROPGEF1,
ROPGEF10, ROPGEF12, ROPGEF4, ROPGEF5, ROPGEF7, ROT3, RPA70C, RPB5D, RPK1, RPL18, RPL21C, RPL3B, RR13, RR20, RR21, RR5, RRP41L, RRTF1, RSH2, RSH3, RSL1, RSL2, RSR4, RTFL1, RTFL12,
RTFL14, RTFL15, RTFL17, RTFL18, RTFL2, RTFL21, RTFL3, RTFL4, RTFL7, RTNLB13, RUXF, RVE2, RWA1, RWA2, RWA4, RXF12, SAG21, SAL2, SAM-2, SAMBA, SAMC2, SAMTL, SAP, SAP7, SARD1,
SARK, SAUR36, SBP1, SBP3, SBT4.12, SBT4.13, SCAMP3, SCL13, SCL14, SCN1, SCO3, SCPL11, SCPL12, scpl20, scpl25, scpl28, scpl30, SCPL32, scpl44, SCPL45, scpl48, SCPL51, SCRL12, SCRL23, SCRL26,
SCRL6, SCRL8, SDE3, SDG11, SDG16, SDG20, SDG35, SDG38, SDH2-2, SDR2, SEC, SEH, SEH1H, SEN1, SERAT2;1, SERK5, SFP1, SFP2, SGA2, SGF29b, SGP1, SGP2, SGR5, SHA1, SHB,
SHH1, SHI, SHM4, SHN3, SHOT1, SHP1, SHY2, SIAR1, SIB1, SIGE, SIP1, SIP2, SIP2;1, SIR, SIS, SK 11, SK1, SK12, SK14, SK2, SKdZeta, SKP2B, sks13, SKS2, sks4,
sks5, SKS6, sks7, SKU5, SLAH1, SLY2, SMAP1, SMB, SMG7, SMO1-1, SMT2, SNL4, SNOR108, SNRK2.3, SNRK2.5, SNRK2.7, SOB3, SOL1, SOM, SOS2, SOS3, SP1L5, SPDS3, SPH1, SPL,
SPL12, SPR1, SPS1F, SPT, SPX1, SQN, SR1, SRF3, SRF7, SRF8, SRFR1, SRO5, SRS3, SRT1, SS3, SSI2, SSL1, SSL2, SSL3, ST4A, STI, STM, STN7, STP11, STP4,
STS, STY2, STY46, STY8, STZ, SUC1, SUC5, SUC6, SUC7, SUC9, SULTR1;1, SULTR3;1, SULTR3;2, SULTR4;1, SULTR4;2, SUR1, SUT2, SUVH2, SUVH6, SVL2, SWEET11, SWEET12, SWEET14, SWEET16, SWEET17,
SWEET2, SWEET3, SWEET6, SWEET7, SWEET8, SWEET9, SWP, SYCO ARATH, SYP112, SYP31, SYTD, TADA, TAFII15, TAS3b, TBL10, TBL16, TBL18, TBL19, TBL2, TBL22, TBL23, TBL24, TBL25, TBL38, TBL42,
TBL43, TBL7, TCH2, TCP12, TCP14, TCP2, TCP20, TCP4, TDP1, TDR1, TEL2, TEM1, TGA7, THE1, TIFY8, TIM9, TINY2, TIP1;3, TIR1, TK1b, TKL, TLP10, TMK1, TMKL1, TMO6,
TMT1, tny, TOE3, TOPP1, TOPP6, TPPB, TPPD, TPPE, TPPF, TPPI, TPPJ, TPR12, TPR13, TPR7, TPS02, TPS03, TPS04, TPS10, TPS11, TPS4, TPS5, TPS8, TPS9, TPX2, TRE1,
TRFL1, TRM10, TRM11, TRM12, TRM15, TRM17, TRM19, TRM21, TRM28, TRM34, TRN2, TRO, TRP1, TSC10B, TSF, TSM1, TT1, TT10, TT7, TTG2, TTL1, TTL2, TTL3, TTL4, TUA3,
TUB1, TUB2, TUB8, U1A, UBC10, UBC14, UBC4, UBP12, UBP4, UBQ8, UCH3, UCNL, UCP5, UGD1, UGE1, UGT72E1, UGT72E2, UGT72E3, UGT73B5, UGT75B2, UGT84A4, UGT85A1, UGT85A2, UGT85A7, UKL5,
UMAMIT12, UMAMIT17, UMAMIT19, UMAMIT20, UMAMIT21, UMAMIT22, UMAMIT23, UMAMIT24, UMAMIT25, UMAMIT30, UMAMIT31, UMAMIT34, UMAMIT35, UMAMIT4, UMAMIT43-psi, UMAMIT44, UMAMIT45, UMAMIT6, UND, UNE2, UPB1, UPL4, URO, UTR1, UTR6,
UVH3, UVR3, UXS6, VAMP725, VEL1, VEL2, VGDH2, VHA-A1, VHA-A2, VIIIA, VIM2, VIM3, VIM4, VIM5, VIN3, VIP5, VIT1, VLN4, VND7, VOZ1, VPS11, VPS45, VPS60.2, VRN1, VSR1,
VTC2, VTC5, WAG2, WAK1, WAVE2, WEB1, WES1, WIH2, WIN1, WIN2, WIP5, WIT2, WNK9, WOL, WOX2, WOX4, WOX7, WPP1, WPP2, WPP3, WRI1, WRI4, WRKY10, WRKY12, WRKY15,
WRKY17, WRKY21, WRKY24, WRKY27, WRKY31, WRKY34, WRKY35, WRKY38, WRKY40, WRKY41, WRKY42, WRKY43, WRKY46, WRKY48, WRKY49, WRKY54, WRKY56, WRKY58, WRKY59, WRKY61, WRKY65, WRKY69, WRKY7, WRKY71, WRKY72,
WRR4, WSD1, WSIP2, WUS, XCT, XGD1, XIG, XIP1, XK-2, XTH1, XTH14, XTH16, XTH18, XTH20, XTH28, XTH31, XTH32, XTH33, XTH4, XYL1, XYL4, XYP2, YAB2, YDA, YLS7,
YSL4, YSL5, YSL7, YUC10, YUC2, YUC3, YUC4, YUC5, YUC8, ZAC, ZAT7, ZCF125, ZCF37, ZCF61, ZF14, ZF3, ZFN2, ZFP1, ZFP2, ZFP3, ZFP5, ZFP6, ZFP8, ZIF1, ZIP3,
ZIP6, ZW2, ZW9, ZYP1b
